Organism: Saccharomyces cerevisiae S288C
Source: Gene Ontology annotations
Aspect: biological process
Evidence codes: IBA biological aspect of ancestor; IEA electronic annotation; IGI genetic interaction; IMP mutant phenotype

Genes annotated directly (5):
- RRP6 (exosome nuclease subunit RRP6): involved in, IMP PMID:16431988; IBA
- AIR2 (TRAMP complex RNA-binding subunit): involved in, IGI with AIR1 PMID:15935758; IBA
- AIR1 (TRAMP complex RNA-binding subunit): involved in, IGI with AIR2 PMID:15935758; IBA
- TRF5 (non-canonical poly(A) polymerase TRF5): involved in, IGI with PAP2 PMID:15935758; IEA
- PAP2 (non-canonical poly(A) polymerase PAP2): involved in, IMP PMID:15935758; IMP PMID:16431988; IEA

GO term: nuclear polyadenylation-dependent snRNA catabolic process
The chemical reactions and pathways occurring in the nucleus and resulting in the breakdown of a small nuclear RNA (snRNA) molecule, initiated by the enzymatic addition of a sequence of adenylyl residues (polyadenylation) at the 3' end the target snRNA.
Identifier: GO:0071037
Parent terms: is a snRNA catabolic process; is a nuclear RNA surveillance
